# negative regulation of ERAD pathway

Organism: Saccharomyces cerevisiae S288C
Source: Gene Ontology annotations
Aspect: biological process
Evidence codes: IBA biological aspect of ancestor

Any process that stops, prevents or reduces the frequency, rate or extent of ERAD pathway.

Genes annotated directly (1):
- UBP6 (ubiquitin-specific protease UBP6): involved in, IBA

Identifier: GO:1904293
Synonyms: down regulation of endoplasmic reticulum-associated degradation; down regulation of ERAD pathway; down-regulation of endoplasmic reticulum-associated degradation; down-regulation of ERAD pathway; downregulation of endoplasmic reticulum-associated degradation; downregulation of ERAD pathway
Parent terms: is a negative regulation of proteasomal protein catabolic process; is a negative regulation of response to endoplasmic reticulum stress; is a regulation of ERAD pathway
Regulates: negatively regulates ERAD pathway
